Phenotype: abnormal kidney cortex morphology
Species: Mus musculus
Database: Mouse Genome Informatics, Mammalian Phenotype annotations of single-gene genotypes
Description: any structural anomaly of the outer portion of the kidney located between the renal capsule and the renal medulla and involved in ultrafiltration; it contains the renal corpuscles, the renal tubules (except for parts of the loop of Henle which descend into the renal medulla), blood vessels and cortical collecting ducts
Identifier: MP:0000521
Synonyms: abnormal renal cortex morphology
Parent terms: is a abnormal kidney morphology
Child terms with annotated genes: kidney cortex cyst (37); abnormal renal corpuscle morphology (295); abnormal juxtaglomerular apparatus morphology (8); absent kidney cortex (2); abnormal kidney cortex artery morphology (7); abnormal kidney medullary ray morphology (2); kidney cortex hypoplasia (5); kidney cortex atrophy (16)

Genes whose perturbation gives this phenotype (31):
- Psap (prosaposin): Psap<tm1Juma>/Psap<tm1Juma> PMID:15345707
- Ptgs2 (prostaglandin-endoperoxide synthase 2): Ptgs2<tm1Jed>/Ptgs2<tm1Jed> PMID:7477380; Ptgs2<tm1Jed>/Ptgs2<tm1Jed> PMID:11115063; Ptgs2<tm1.1Fun>/Ptgs2<tm1.1Fun> PMID:16732282; 2 more
- Notch2 (notch 2): Notch2<tm1Grid>/Notch2<tm1Grid> PMID:11171333
- Nos3 (nitric oxide synthase 3, endothelial cell): Nos3<tm1Unc>/Nos3<tm1Unc> PMID:19036847
- Br (brachyrrhine): Br/Br PMID:11511678
- Abca1 (ATP-binding cassette, sub-family A member 1): Abca1<tm1Wpfl>/Abca1<tm1Wpfl> PMID:10980140
- Pkhd1 (polycystic kidney and hepatic disease 1): Pkhd1<em1Mrug>/Pkhd1<+> PMID:30600684
- Sctr (secretin receptor): Sctr<tm1Bkcc>/Sctr<tm1Bkcc> PMID:17283064
- Aqp11 (aquaporin 11): Aqp11<sjds>/Aqp11<sjds> PMID:18701606; Aqp11<sjds>/Aqp11<tm1Lex> PMID:18701606; Aqp11<tm1Lex>/Aqp11<tm1Lex> PMID:18701606
- Kl (klotho): Kl<m1Anu>/Kl<m1Anu>
- Pbx1 (pre B cell leukemia homeobox 1): Pbx1<tm1Mlc>/Pbx1<tm1Mlc> PMID:12591246
- Slc3a1 (solute carrier family 3, member 1): Slc3a1<pbl>/Slc3a1<pbl> PMID:12923163; Slc3a1<m1Crl>/Slc3a1<m1Crl> PMID:25048459
- Xdh (xanthine dehydrogenase): Xdh<renf>/Xdh<renf> PMID:23024809
- Hspa4l (heat shock protein 4 like): Hspa4l<tm1Imad>/Hspa4l<tm1Imad> PMID:16923965
- Agtr2 (angiotensin II receptor, type 2): Agtr2<tm1Tin>/Y PMID:9551401
- Col4a4 (collagen, type IV, alpha 4): Col4a4<m1Btlr>/Col4a4<m1Btlr> PMID:21196518
- Bcl2 (B cell leukemia/lymphoma 2): Bcl2<tm1Dlo>/Bcl2<tm1Dlo> PMID:8170972
- Gpc3 (glypican 3): Gpc3<tm1Fil>/Y PMID:10402475
- Agt (angiotensinogen): Agt<tm1Ii>/Agt<tm1Ii> PMID:8675666
- Ace (angiotensin I converting enzyme): Ace<tm3Unc>/Ace<+> PMID:9039095; Ace<tm3Unc>/Ace<tm3Unc> PMID:9039095
- Bdkrb2 (bradykinin receptor, beta 2): Bdkrb2<tm1Jfh>/Bdkrb2<tm1Jfh> PMID:11015607
- Acss2 (acyl-CoA synthetase short-chain family member 2): Acss2<em22Gpt>/Acss2<em22Gpt> PMID:38515158
- Tns1 (tensin 1): Tns1<tm1Efu>/Tns1<tm1Efu> PMID:9087448
- Cep55 (centrosomal protein 55): Cep55<tm1a(EUCOMM)Hmgu>/Cep55<tm1a(EUCOMM)Hmgu> PMID:32269212
- Fgfr2 (fibroblast growth factor receptor 2): Fgfr2<tm2.3Dsn>/Fgfr2<+> PMID:11274405
- Sall1 (spalt like transcription factor 1): Sall1<tm1Ryn>/Sall1<tm1Ryn> PMID:11688560; Sall1<tm2Ryn>/Sall1<tm2Ryn> PMID:11688560
- Ren1 (renin 1 structural): Ren1<tm3Gom>/Ren1<tm3Gom> PMID:14563659
- Tns2 (tensin 2): Tns2<nph>/Tns2<nph> PMID:2523501
- Nphs2 (nephrosis 2, podocin): Nphs2<tm1Antc>/Nphs2<tm1Antc> PMID:14701729
- Six2 (sine oculis-related homeobox 2): Six2<tm1Gco>/Six2<tm1Gco> PMID:17036046
- Kif26b (kinesin family member 26B): Kif26b<tm1.1Ryn>/Kif26b<tm1.1Ryn> PMID:20439720

Further genes annotated to more specific terms (296):
Pds5a, Uros, Atp7a, Cldn17, Traf3ip2, Cdkn2c, Ccr1, G6pc1, Rrm2b, Kirrel1, Lgr4, Mitf, Nckap1l, Pkd1, Cybb, Ift172, Gprc5a, Was, Prkdc, Dzip1l, Jak1, Bmp7, Il12rb2, Apoe, Igf2bp1,
Nfe2l2, Trpv1, Podxl, Itga1, C4b, Myo1e, Fasl, Vhl, Gadd45a, Arhgap35, Aprt, Scgb1a1, Mtss1, Met, Clec2h, Ido1, Pdcd1, Man2c1, Anta, Pkd2, Wt1, urehr1, Arhgdia, Plcg2, Tank,
Itsn2, Gusb, Bhlhe40, Tnfrsf13b, bh, Scarf1, Mir192, Tie1, Suco, Stox1, Foxd1, Coro2b, Ins2, Os, Syk, Glis2, Aga, Hr, Apela, Fbln1, Slc7a7, Gpx7, Rassf5, Fgfrl1, Wnt11,
Gstk1, Rc3h1, Adar, Fgl2, Serpine1, Mocos, a, Mxi1, Clcnkb, Golm1, Tk1, Grm1, Cdkn1a, Tnfaip2, Wipf1, Cdkn1c, Gata5, Spta1, Invs, Mta2, Bcl2l11, Upk1a, Ccr2, Glb1, Cd1d1,
Col4a1, Cd72, Col18a1, Socs1, Ret, Mas1, Bicc1, Sdccag8, Pgap3, Rtn3, Lepr, Ptpn22, Pax2, Top3b, Pdgfrb, Lifr, Uox, Zdhhc13, C1galt1, Mims2, C1qa, Dtx1, Nr3c2, Ccni, Lat,
Ptprc, Zfp36, Bmp4, Fgf23, Dcn, Man2a1, Pdss2, Fras1, Wtip, Grk6, Lcat, Clic5, Myo9a, E2f2, Ro60, Krd, Rhpn1, Mpv17, Gdnf, B4galt1, Cd209b, Pkn1, Fat1, Zfp950, Fryl,
Dnase1, Kit, Pja2, Arid5b, Hmox1, Pgm3, Actn4, Bcam, Lama5, Adamts1, Naglu, Ikzf3, Lrrc55, Mark2, Lgmn, Trps1, Trex1, Cpb2, Mgat5, Pdgfb, Chrna3, Ash1l, Fam20c, Cyp19a1, Cd2ap,
Rubcn, Sptb, Adm, Prkcd, Gne, Bcr, Umod, Col4a5, Rpl22, Bmper, Lamc1, Asl, Smad3, Tlr7, Lyn, Ppt1, Adipoq, Ermp1, Slc2a9, 4933425B07Rik, Sgpl1, Vegfa, Ank1, Lep, Dlg1,
Tal1, Pycr2, Esr1, Relb, Cfh, Ovol1, Comt, Tusc2, Crim1, Nf1, Pde1a, Lmx1b, Lamb2, Ptgis, Stag1, Kcnma1, Hp, Polb, Gadd45b, Cys1, Nphp3, Col4a3, Ptpro, Ifng, Tnip1,
Mgp, Clu, C3, Tmem218, Ddr1, Glis3, Nek8, Mks1, Coro1a, Itga3, Sirt1, Mmp14, Cep290, Rasgrp1, Gnb1l, Dusp22, Myh9, Lpo, Gas6, Cebpb, Tlr8, Esrrg, Wnt4, Bbs10, Tiparp,
Lbr, Mafb, Pik3c2a, Hprt1, Mir204, Ncf2, Tcf21, Mgat2, Fcgr2b, Inpp5e, Arfip2, Gt(ROSA)26Sor, Cd55, Wwtr1, Gpr4, Pex13, Ager, Unc93b1, Enpp1, Dkc1, Agtr1a, Prdx6, Nphp1, F2rl1, Col17a1,
Fen1, Magi2, Pcnt, Foxc2, Cfi, Ampd2, Bsg, Lzts2, Mtus1, Nphs1, Bag6, Chd2, Fas, Limk2, Fgf7, Apcs, Nek1, Cd151, Pld4, Ifih1, Asb4
